# Valine, leucine and isoleucine degradation

Organism: Danio rerio
Source: FishEnrichr library KEGG 2019
Set type: genes taking part in a curated pathway

Genes (54):
aacs, abat, acaa1, acaa2, acad8, acadm, acads, acadsb, acat1, acat2, acsf3, agxt2, aldh16a1, aldh2.1, aldh2.2, aldh3a1, aldh3a2a, aldh3a2b, aldh6a1, aldh7a1, aldh9a1a.1, aldh9a1b, aox5, aox6, auh,
bcat1, bcat2, bckdha, bckdhb, dbt, dldh, echs1, ehhadh, hadh, hadhaa, hadhab, hadhb, hibadhb, hibch, hmgcl, hmgcll1, hmgcs1, hsd17b10, il4i1, ivd, mccc1, mccc2, mcee, mmut, oxct1a,
oxct1b, pcca, pccb, si:ch211-198n5.11
